retroesophageal left subclavian artery
Mus musculus, Mouse Genome Informatics, Mammalian Phenotype annotations of single-gene genotypes

the left subclavian artery arises from the descending portion of the aortic arch, crossing over to the left upper extremity behind the esophagus

Identifier: MP:0013952
Synonyms: retro-esophageal left subclavian artery; retro-oesophageal left subclavian artery
Parent terms: is a abnormal left subclavian artery morphology

Genes whose perturbation gives this phenotype (7):
- Tulp4 (TUB like protein 4): Tulp4<tm1a(KOMP)Wtsi>/Tulp4<tm1a(KOMP)Wtsi> PMID:38115643
- Ltap1 (lipid transport auxiliary protein 1): 4933434E20Rik<tm1a(EUCOMM)Wtsi>/4933434E20Rik<tm1a(EUCOMM)Wtsi>
- Polb (polymerase (DNA directed), beta): Polb<tm1a(KOMP)Wtsi>/Polb<tm1a(KOMP)Wtsi>
- Rpgrip1l (Rpgrip1-like): Rpgrip1l<tm1a(EUCOMM)Wtsi>/Rpgrip1l<tm1a(EUCOMM)Wtsi>
- Dhx35 (DEAH-box helicase 35): Dhx35<tm1b(EUCOMM)Wtsi>/Dhx35<tm1b(EUCOMM)Wtsi>
- Chtop (chromatin target of PRMT1): Chtop<tm1a(EUCOMM)Wtsi>/Chtop<tm1a(EUCOMM)Wtsi>
- Morc2a (microrchidia 2A): Morc2a<em1(IMPC)Wtsi>/Morc2a<em1(IMPC)Wtsi>
